Gene set: Dendritic Cell Lung Mouse
Species: Mus musculus
Database: Enrichr library CellMarker 2024
Set type: marker genes of a cell type
Resource: http://bio-bigdata.hrbmu.edu.cn/CellMarker/

Genes (12):
Ccl17, Ccr7, Cd74, Clec9a, Cst3, Flt3, Fscn1, Irf8, Itgax, Tlr9, Xcr1, Zbtb46
